# oligopeptide import across plasma membrane

Organism: Escherichia coli K-12
Source: Gene Ontology annotations
Aspect: biological process
Evidence codes: NAS non-traceable author statement

The directed movement of an oligopeptide from outside of a cell, across the plasma membrane and into the cytosol.

Genes annotated directly (5):
- oppA (oligopeptide ABC transporter periplasmic binding protein): involved in, NAS PMID:3536860
- oppB (murein tripeptide ABC transporter/oligopeptide ABC transporter inner membrane subunit OppB): involved in, NAS PMID:3536860
- oppC (murein tripeptide ABC transporter/oligopeptide ABC transporter inner membrane subunit OppC): involved in, NAS PMID:3536860
- oppD (murein tripeptide ABC transporter/oligopeptide ABC transporter ATP binding subunit OppD): involved in, NAS PMID:3536860
- oppF (murein tripeptide ABC transporter/oligopeptide ABC transporter ATP binding subunit OppF): involved in, NAS PMID:3536860

Complexes and other annotated entities (1):
- Oligopeptide ABC transporter complex: involved in, NAS PMID:3536860

Further genes annotated to more specific terms (1):
mppA

Identifier: GO:0140205
Parent terms: is a oligopeptide transmembrane transport; is a import across plasma membrane
Child terms with annotated genes: tripeptide import across plasma membrane (5)
